fcd
Homo sapiens, Harmonizome dataset GeneRIF Biological Term Annotations

Set type: biological term
Association: gene-biological term associations from literature-supported statements describing functions of genes
Measurement: association by literature curation

Genes (7):
- AQP4 (aquaporin 4)
- COL8A2 (collagen type VIII alpha 2 chain)
- FGF2 (fibroblast growth factor 2)
- GJA1 (gap junction protein alpha 1)
- LOXHD1 (lipoxygenase homology PLAT domains 1)
- MVP (major vault protein)
- TSC1 (TSC complex subunit 1)
